Gene set: TG(22:5(4Z,7Z,10Z,13Z,16Z)/18:3(9Z,12Z,15Z)/22:5(7Z,10Z,13Z,16Z,19Z))
Species: Homo sapiens
Database: Harmonizome dataset HMDB Metabolites of Enzymes
Link: http://www.hmdb.ca/metabolites/HMDB55098
Set type: metabolite
Association: protein-metabolite associations by manual literature curation
Measurement: association by literature curation

Genes (34):
PNLIP CPT2 MGLL PLB1 MOGAT3 CPT1B DGAT2 CD36 CES1 MTTP APOC3 MOGAT2 PNPLA4 CEL LPL PNLIPRP2 SLC27A1 LIPF MOGAT1 CETP LIPC APOA4 LIPE PNLIPRP1 CPT1A
LIPA APOB LIPG APOA5 DGAT1 P4HB APOA1 APOE PNPLA3
